Relations of Homo sapiens LDAH in curated interaction databases, through Pathway Commons

LDAH interacts with DDX39A (BioGRID) [PMID 32393512]; HNF4A (BIND) [PMID 14988562]; PLEKHA4 (BioGRID) [PMID 31091453]; TRIM28 (BioGRID) [PMID 29955894]; TRIM67 (BioGRID) [PMID 36215168].